Organism: Homo sapiens
Source: MSigDB 2026.2.Hs, miRDB microRNA targets

Members (12):
IGF2 RUNX3 BDNF GALR2 FGFRL1 DENND6A COXFA4 KMT2D ISCU AIFM3 MID1IP1 SHISAL2B

Set: MIR210_3P
Genes predicted to be targets of miRBase v22 microRNA hsa-miR-210-3p in miRDB v6.0 with MirTarget v4 prediction scores > 80 (high confidence targets).
Publication: PMID 31504780
